Organism: Homo sapiens
Source: Human Phenotype Ontology gene annotations

Genes with this phenotype in their diseases (2):
- ABCA3 (ATP binding cassette subfamily A member 3): interstitial lung disease due to ABCA3 deficiency (OMIM:610921)
- SFTPC (surfactant protein C): surfactant metabolism dysfunction, pulmonary, 2 (OMIM:610913, 2/2)

Phenotype: Absent bronchoalveolar surfactant-protein C
Significantly decreased level or failed detection of surfactant protein C in broncho-alveolar lavage fluid. Comment: Pulmonary surfactant is a highly surface-active mixture of proteins and lipids that is synthesized and secreted onto the alveoli by type II epithelial cells. The protein part of surfactant constitutes of four types of surfactant proteins (SP), SP-A, SP-B, SP-C and SP-D. SP-A and SP-D are hydrophilic proteins that regulate surfactant metabolism and have immunologic functions, whereas SP-B and SP-C are hydrophobic molecules, which play a direct role in the organization of the surfactant structure in the interphase and in the stabilization of the lipid layers during the respiratory cycle. Lack of SP-C may result of surfactant metabolism dysfunction and is also observed in patients with other diffuse parenchymal lung diseases, pathogenetically related to the alveolar surfactant region.
Identifier: HP:0032980
Parent terms: is a Abnormal bronchoalveolar fluid protein level
